regulation of cell differentiation (GO:0045595)
Caenorhabditis elegans, WormEnrichr library GO Biological Process GeneRIF Predicted zscore

Set type: genes predicted for the term from their co-expression with genes already linked to it

Genes (200):
aat-3, ama-1, ani-1, apc-17, apr-1, arid-1, arrd-4, atg-9, attf-3, B0511.12, bltp-2, bris-1, C06B8.7, C50F2.2, cam-1, capg-1, cbp-1, ccr-4, cdc-25.2, cdh-4, chd-3, chd-7, cip-2A, citk-1, citk-2,
clr-1, cmtr-1, cnk-1, cnt-2, coh-1, cpt-1, crb-1, crml-1, csk-1, dcap-2, dhhc-8, dip-2, dnj-5, dock-11, dpy-28, dsh-2, ebax-1, efl-1, efn-4, egl-27, emb-5, ergo-1, F08G2.7, F12F6.1, F31A3.5,
F33E11.3, F41H10.3, F56C9.10, fzr-1, gck-4, gei-4, gei-8, gex-3, gld-4, glp-1, gon-14, gsox-1, hcp-1, hcp-6, hda-1, him-1, hmp-1, hmp-2, hrpr-1, hrpu-1, hsr-9, icp-1, ifet-1, imb-2, inx-3,
isw-1, jmjd-2, K10C3.4, kin-4, larp-5, lat-1, let-526, let-711, let-765, lex-1, lin-13, lin-36, lron-11, M106.2, mab-20, maco-1, math-33, mbk-2, mcd-1, mcm-2, mcm-7, meg-2, mel-11, mel-28, mep-1,
mes-1, mex-1, mig-38, mrck-1, mtm-3, mys-2, nhl-2, nos-3, npp-10, npp-21, npp-3, npp-7, npp-8, ntl-4, paa-1, par-3, pat-3, patr-1, phf-10, pis-1, plk-1, plx-1, pole-1, ppm-1.D, pqe-1,
pqn-15, pqn-20, pqn-59, pqn-65, pqn-87, prp-8, pup-2, R09E10.5, rbm-26, ret-1, rga-4, rga-9, rgr-1, rif-1.1, rig-4, sam-10, sas-1, scc-2, scc-3, set-16, set-26, smc-3, smc-4, smk-1, snf-6,
snrp-200, sop-3, spat-3, src-1, srgp-1, ssl-1, sumv-1, sup-17, sup-26, sur-2, swsn-4, swsn-7, T09B4.5, T24B8.7, taf-6.2, tam-1, ten-1, tlf-1, tlk-1, tmem-131, tol-1, top-2, trcs-2, tres-1, trpp-9,
trr-1, tsct-2, ubq-1, ubr-5, ulp-2, unc-34, unc-40, unc-71, unc-84, vab-1, vps-15, vps-50, W04A8.6, wnk-1, wve-1, xpo-1, Y116A8C.9, Y48G1C.8, Y50D7A.8, Y67H2A.10, Y77E11A.7, Y79H2A.3, zfp-1, ztf-6, zyg-9
